Organism: Caenorhabditis elegans
Source: TFLink, small- and large-scale evidence

Targets (8):
- wrt-3 (Warthog protein 3)
- sec-61.B (Protein transport protein Sec61 subunit beta)
- tim-1 (Protein timeless homolog)
- sre-23 (Serpentine Receptor, class E (Epsilon))
- trap-3 (Translocon-associated protein subunit gamma)
- spcs-3 (Signal peptidase complex subunit 3)
- bath-46 (BTB domain-containing protein)
- rpi-2 (Protein XRP2)

Transcription factor: dao-5 (Nucleolar protein dao-5)
